Organism: Canis lupus familiaris
Source: Gene Ontology annotations
Aspect: biological process
Evidence codes: IEA electronic annotation

Genes annotated directly (1):
- PPP1R3B (protein phosphatase 1 regulatory subunit 3B): involved in, IEA

Further genes annotated to more specific terms (2):
- INS (insulin)
- PHKA1 (phosphorylase kinase regulatory subunit alpha 1)

GO term: regulation of glycogen catabolic process
Any process that modulates the frequency, rate or extent of the chemical reactions and pathways resulting in the breakdown of glycogen.
Identifier: GO:0005981
Synonyms: regulation of glycogen breakdown; regulation of glycogen catabolism; regulation of glycogen degradation; regulation of glycogenolysis
Parent terms: is a regulation of carbohydrate catabolic process; is a regulation of glycogen metabolic process
Regulates: regulates glycogen catabolic process
Child terms with annotated genes: negative regulation of glycogen catabolic process (2); positive regulation of glycogen catabolic process (1)
